# mouth disease

Organism: Xenopus tropicalis
Source: Alliance of Genome Resources disease annotations
Further genes annotated only to more specific terms: 497
Evidence codes: IEA electronic annotation

A gastrointestinal system disease that is located in the mouth.

Associated genes (52):
- akap11 (A-kinase anchoring protein 11): marker via orthology, IEA based on AKAP11 (Hsa)
- apcs.2 (amyloid P component, serum, gene 2): marker via orthology, IEA based on Crp (Rno)
- apcs.3 (amyloid P component, serum gene 1): marker via orthology, IEA based on Crp (Rno)
- bmp4 (bone morphogenetic protein 4): marker via orthology, IEA based on BMP4 (Hsa)
- cbr1.2 (carbonyl reductase 1, gene 2): marker via orthology, IEA based on CBR3 (Hsa)
- ccl20 (C-C motif chemokine ligand 20): marker via orthology, IEA based on CCL20 (Hsa)
- ccl20.2 (C-C motif chemokine 20 gene 2): marker via orthology, IEA based on CCL20 (Hsa)
- ccl20a (C-C motif chemokine 20): marker via orthology, IEA based on CCL20 (Hsa)
- ccr2 (chemokine (C-C motif) receptor 2): implicated via orthology, IEA based on CCR2 (Hsa) | marker via orthology, IEA based on CCR5 (Hsa)
- ccr6 (chemokine (C-C motif) receptor 6): marker via orthology, IEA based on CCR6 (Hsa)
- cdkn1a (cyclin-dependent kinase inhibitor 1A): marker via orthology, IEA based on CDKN1A (Hsa)
- crp.1 (C-reactive protein, pentraxin-related, gene 1): marker via orthology, IEA based on Crp (Rno)
- crp.2 (C-reactive protein, pentraxin-related, gene 2): marker via orthology, IEA based on Crp (Rno)
- dnmt1 (DNA methyltransferase 1): marker via orthology, IEA based on DNMT1 (Hsa)
- erbb2 (erb-b2 receptor tyrosine kinase 2): marker via orthology, IEA based on Erbb2 (Rno)
- erbb3 (erb-b2 receptor tyrosine kinase 3): marker via orthology, IEA based on Erbb3 (Rno)
- ercc2 (excision repair cross-complementation group 2): implicated via orthology, IEA based on ERCC2 (Hsa)
- ets1 (v-ets avian erythroblastosis virus E26 oncogene homolog 1): marker via orthology, IEA based on Ets1 (Rno)
- fgfr1 (fibroblast growth factor receptor 1): marker via orthology, IEA based on Fgfr1 (Rno)
- fubp1 (far upstream element binding protein 1): marker via orthology, IEA based on FUBP1 (Hsa)
- gstm1 (glutathione S-transferase mu 1): implicated via orthology, IEA based on GSTM1 (Hsa)
- gstt1 (glutathione S-transferase theta 1): implicated via orthology, IEA based on GSTT1 (Hsa)
- hras (HRas proto-oncogene, GTPase): marker via orthology, IEA based on Hras (Rno)
- hspd1 (heat shock protein family D (Hsp60) member 1): marker via orthology, IEA based on HSPD1 (Hsa)
- il18 (interleukin 18 gene 1): implicated via orthology, IEA based on IL18 (Hsa)
- il6 (interleukin 6): marker via orthology, IEA based on IL6 (Hsa)
- kif4a (kinesin family member 4A): implicated via orthology, IEA based on KIF4A (Hsa)
- LOC100485927 (toll-like receptor 2 type-2): marker via orthology, IEA based on TLR2 (Hsa)
- LOC100487769 (C-reactive protein): marker via orthology, IEA based on Crp (Rno)
- LOC100489587 (C-reactive protein): marker via orthology, IEA based on Crp (Rno)
- LOC100489659 (C-reactive protein): marker via orthology, IEA based on Crp (Rno)
- LOC100489750 (C-reactive protein): marker via orthology, IEA based on Crp (Rno)
- LOC100490829 (C-reactive protein): marker via orthology, IEA based on Crp (Rno)
- LOC100494645 (C-reactive protein): marker via orthology, IEA based on Crp (Rno)
- LOC100494653 (chromosome-associated kinesin KIF4-like): implicated via orthology, IEA based on KIF4A (Hsa)
- LOC100496716 (interleukin-18): implicated via orthology, IEA based on IL18 (Hsa)
- LOC101730495 (C-reactive protein): marker via orthology, IEA based on Crp (Rno)
- LOC108644479 (C-reactive protein): marker via orthology, IEA based on Crp (Rno)
- MGC108147 (MGC108147 protein): marker via orthology, IEA based on Crp (Rno)
- mmp2 (matrix metallopeptidase 2): marker via orthology, IEA based on MMP2 (Hsa)
- nras (neuroblastoma RAS viral (v-ras) oncogene homolog): marker via orthology, IEA based on Nras (Rno)
- ptgs2 (prostaglandin-endoperoxide synthase 2): implicated via orthology, IEA based on Ptgs2 (Rno)
- sod2 (superoxide dismutase 2): implicated via orthology, IEA based on SOD2 (Hsa)
- stat4 (signal transducer and activator of transcription 4): implicated via orthology, IEA based on STAT4 (Hsa)
- tbx21 (T-box 21): marker via orthology, IEA based on Tbx21 (Rno)
- tlr2 (toll like receptor 2): marker via orthology, IEA based on TLR2 (Hsa)
- tlr9 (toll like receptor 9): marker via orthology, IEA based on TLR9 (Hsa)
- tp53 (tumor protein p53): marker via orthology, IEA based on TP53 (Hsa), Tp53 (Rno) | implicated via orthology, IEA based on TP53 (Hsa)
- XB22062350 (provisional ortholog of N-acetyltransferase 2): implicated via orthology, IEA based on NAT2 (Hsa)
- XB5810166 (uncharacterized XB5810166): marker via orthology, IEA based on Crp (Rno)
- XB5886928 (uncharacterized XB5886928): marker via orthology, IEA based on Crp (Rno)
- xrcc1 (X-ray repair complementing defective repair in Chinese hamster cells 1): implicated via orthology, IEA based on XRCC1 (Hsa)

Identifier: DOID:403
Synonyms: mouth diseases
Parent terms: is a sensory system disease; is a gastrointestinal system disease; is a Stomatognathic Diseases
Child terms with annotated genes: oral cavity carcinoma in situ (1); dental radicular dysplasia (1); mucositis (22); salivary gland disease (70); tooth disease (116); tongue disease (56); Behcet's disease (72); facial nerve disease (54); periodontal disease (92); oral submucous fibrosis (9); Mouth Abnormalities (77); Mouth Neoplasms (143); lip disease (115); stomatitis (43); oral mucosa leukoplakia (14)
